Organism: Homo sapiens
Source: DisGeNET, all sources
Class: Neoplastic Process

Score 0.3 or more (22):
- MIR10A (microRNA 10a)
- MIR127 (microRNA 127)
- MIR136 (microRNA 136)
- MIR146A (microRNA 146a)
- MIR154 (microRNA 154)
- MIR155 (microRNA 155)
- MIR193A (microRNA 193a)
- MIR222 (microRNA 222)
- MIR224 (microRNA 224)
- MIR30A (microRNA 30a)
- MIR34B (microRNA 34b)
- MIR34C (microRNA 34c)
- MIR302D (microRNA 302d)
- MIR369 (microRNA 369)
- MIR370 (microRNA 370)
- MIR409 (microRNA 409)
- MIR410 (microRNA 410)
- MIR511 (microRNA 511)
- MIR432 (microRNA 432)
- MIR494 (microRNA 494)
- MIR487B (microRNA 487b)
- MIR938 (microRNA 938)

Score below 0.1, mostly text-mined (12):
- TP53 (tumor protein p53)
- CTNNB1 (catenin beta 1)
- BRAF (B-Raf proto-oncogene, serine/threonine kinase)
- KRAS (KRas proto-oncogene, GTPase)
- SMAD4 (SMAD family member 4)
- SYP (synaptophysin)
- PAX8 (paired box 8)
- KMT2D (lysine methyltransferase 2D)
- USP9X (ubiquitin specific peptidase 9 X-linked)
- KMT2B (lysine methyltransferase 2B)
- CHEK2 (checkpoint kinase 2)
- SATB2 (SATB homeobox 2)

Disease: Carcinoid, Goblet Cell
UMLS: C0205695
